GO term: regulation of RIG-I signaling pathway
Species: Sus scrofa
Database: Gene Ontology annotations
Description: Any process that modulates the frequency, rate or extent of the RIG-I signaling pathway.
Identifier: GO:0039535
Synonyms: regulation of DDX58 signaling pathway; regulation of retinoic acid inducible gene I signaling pathway; regulation of RIG-I signalling pathway
Parent terms: is a regulation of cytoplasmic pattern recognition receptor signaling pathway
Regulates: regulates RIG-I signaling pathway
Child terms with annotated genes: negative regulation of RIG-I signaling pathway (5); positive regulation of RIG-I signaling pathway (9)
Aspect: biological process
Evidence codes: IEA electronic annotation

Genes annotated directly (1):
- NOP53 (NOP53 ribosome biogenesis factor): involved in, IEA

Further genes annotated to more specific terms (13):
DDX60 DHX35 DHX58 GPATCH3 NPLOC4 PUM1 PUM2 RNF125 SEC14L1 TRIM15 USP15 ZC3HAV1 ZCCHC3
